Organism: Macaca mulatta
Source: Gene Ontology annotations
Aspect: molecular function
Evidence codes: IEA electronic annotation

Genes annotated directly (1):
- IL7 (interleukin 7): enables, IEA

GO term: interleukin-7 receptor binding
Binding to an interleukin-7 receptor.
Identifier: GO:0005139
Parent terms: is a cytokine receptor binding; is a growth factor receptor binding
